Organism: Homo sapiens
Source: Enrichr library Rummagene signatures
Set type: gene sets mined from supplementary tables of open-access papers
Resource: https://rummagene.com/

Labelled up (29):
- GLUD1 (glutamate dehydrogenase 1)
- GALK1 (galactokinase 1)
- CSRP2 (cysteine and glycine rich protein 2)
- MCM3 (minichromosome maintenance complex component 3)
- CD248 (CD248 molecule)
- FZD2 (frizzled class receptor 2)
- TPM1 (tropomyosin 1)
- SOX4 (SRY-box transcription factor 4)
- CCDC80 (coiled-coil domain containing 80)
- SSBP3 (single stranded DNA binding protein 3)
- MAGED1 (MAGE family member D1)
- SELENBP1 (selenium binding protein 1)
- GRINA (glutamate ionotropic receptor NMDA type subunit associated protein 1)
- SPARC (secreted protein acidic and cysteine rich)
- CCN2 (cellular communication network factor 2)
- TMSB10 (thymosin beta 10)
- BAG6 (BAG cochaperone 6)
- NFKBIA (NFKB inhibitor alpha)
- FTL (ferritin light chain)
- TRIB2 (tribbles pseudokinase 2)
- BASP1 (brain abundant membrane attached signal protein 1)
- CDH5 (cadherin 5)
- ATP1B1 (ATPase Na+/K+ transporting subunit beta 1)
- CTNNB1 (catenin beta 1)
- AP2M1 (adaptor related protein complex 2 subunit mu 1)
- COL1A2 (collagen type I alpha 2 chain)
- GLUD2 (glutamate dehydrogenase 2)
- RBFOX2 (RNA binding fox-1 homolog 2)
- GPX1 (glutathione peroxidase 1)

Gene set: PMC5882312-oncotarget-09-15984.nxml--Up Regulated Gene
Study: PMC5882312
